# obstructive lung disease

Organism: Homo sapiens
Source: Harmonizome dataset DISEASES Text-mining Gene-Disease Association Evidence Scores
Set type: disease
Association: gene-disease associations from automated text-mining of biomedical literature
Measurement: association by text-mining

Genes (1618):
RNASE3 MS4A2 IL5 CD4 PDE4A ADRB2 IL13 IL4 ADAM33 STAT6 TSLP EPX FLNC CCL11 CXCL8 CSF2 CCR3 ELANE MUC5B TNF NR3C1 ICAM1 ALB TAC1 ALOX5
LTC4S TGFB1 ORMDL3 GATA3 IL1B CRP PTGDS CD79A IL4R MMP9 PCLAF CYSLTR1 SCGB1A1 PTGDR2 CCL17 NPS CYSLTR2 SERPINA1 MPO FOXP3 KNG1 NEUROD1 TLR4 MMP12 RNASE2
CCL13 CXCL10 CHIA TBX21 HDAC2 CCL2 CLCA1 POMC IL9 NPSR1 VCAM1 TACR2 FLG C5AR1 HRH1 IL33R FN1 CCL22 TIMP1 CXCR2 SFTPD CCL24 IL6 CCL5 TLR2
ACE ITGAM PHF11 TSPO GSTM1 ATP12A ATP4A DPP10 IL10 GSTP1 CCL3 CD86 GSDMB LTB4R ITGA4 FCER2 CMA1 FAM13A CCL26 TLR3 PTGDR EPHX1 EDN1 GSTA1 TACR1
LEP HRH4 VIP CLNK GSTA2 IL17A GSTA3 GSTA4 SOD2 CXCL1 FCER1A TBXA2R SLPI CCR5 GSTT4 GSTT1 MED28 NGF CD69 CCR8 CRLF2 CXCR3 CD80 JUN CTLA4
PDC CAT TLR9 PDE4D IL33 NFKBIA MYLK F2RL1 NELFCD PTGS2 IL18R1 SYK GPX1 HBA2 HMOX1 CFTR ADAM8 MMP1 CXCR1 GPX4 TRPV1 ADCY2 CD276 GPX5 CCL20
IL16 MMP2 IL2RA CD40 SCGB3A2 F2 PTPRN2 TLR7 TNC CCL7 CHRNA3 MYD88 LTA4H SELL SELE HHIP PDCL TRPA1 TPT1 HLA-C NOS2 IL5RA SIGLEC8 PPARG CHI3L1
PTGS1 IL18 ITK MME DECR1 PLA2G1B SERPINE2 CXCL9 HDAC9 CTSG SLC5A8 ALOX5AP BGLAP GC CALCA ADO IL2 TNFSF4 CCR2 MINDY3 LARS1 MAPK14 HNMT INS ADH5
YBX2 STAT1 TIMD4 NPPA ZPBP2 AKT1 LAG3 C3AR1 SPINK5 ANXA5 MAPK8 CPA3 CD68 LTF CXCL5 CASP3 PFN4 PTAFR BDNF LYZ CD1D EGFR IL17RB PDE4B CCL1
GLCCI1 RETNLB SELP STAT3 PGF CCR1 ALOX15 CDIPT NFE2L2 SERPINB1 CXCL2 CD19 IDO1 VCAN SOCS3 PFN1 TLR10 GSDMA IFNG SFTPB IL3 SMAD2 CHIT1 PFN2 CHRNA5
NOD1 CXCL11 LTA PSMC6 CCL8 THSD4 CD40LG NOS3 MBTPS1 DERL1 CCL18 TLR6 ITGAL MARCKS PDE7A ARRB2 MGAM CD34 LOX DCN GZMB IREB2 BTNL2 VEGFA CSN1S1
IL1RN PEF1 ZNF12 PPCS CCL4 ARG1 SMAD3 TPM1 CPA4 CHRM3 PRTN3 CTSS MUC2 CREB1 PPBP CARD17P CCR7 TLR1 IL13RA1 TNFRSF1A RPS6KA5 MPIG6B MIF HSH2D DENND1B
FGF2 ALPL TIMP2 SRC CD44 ALPG GSTCD ALPP AHR LY96 MRC1 HMGB1 PCDH1 PER1 PPIG S100A8 NDUFS4 IL1A SELPLG IL17RC HLA-G IL7R CILK1 ADA NPEPPS
AGER HPGDS ACTG1 FOS PPP1R12A IGF1 IKBKB CCN2 MLX ACTB BGN HTR4 TF PTGER4 AAAS MAPK3 LYN CS WAPL CCR6 PLA2G4A SIGLEC14 AREG KL AQP5
SPDEF SERPINE1 ORM1 EDNRA NOS1 FPR2 SOCS5 TFF2 GPR35 VDR MEFV CABIN1 HLA-DPB1 IRF1 CX3CL1 CD83 CHRM2 TNFRSF1B SIRT1 FBXO8 TCHH PDCD1LG2 CRHR1 MMP7 DNAH8
COPB1 CYP1A2 PI3 MMP8 CD63 PLA2G10 HSF4 LAP3 PRRC2A ITLN2 NFAT5 SFTPC MMP14 ETV3 HRH2 GCLC HP SMAD7 GPR68 JAK2 PDZD11 GOSR2 HPR ITGB2 IL17F
IFNA1 LTB4R2 RETN CD1C GUSB RELA SPRR2B KLK1 IL32 HSPA4 PER2 FOXA2 PIK3CG ARRB1 SLC35E2B HLA-DRB1 STAT4 SETDB2 GHRL NTF3 CAMP CDH1 CISH HBEGF CKLF
IRAK3 PDE4C CCDC38 CYP3A4 ICOSLG GSTO2 TXN CX3CR1 GPANK1 CYP1A1 GRP GGACT RORA WASHC2C IL2RB IGHE PPP1R14A FKBP5 SOD3 TNFRSF18 FBXW2 OR4F29 PDE5A HDC NADK
NOD2 RIGI TRPV4 EPHA4 COL6A5 EGR1 LBP FBXO32 NPW GSR ADAT3 ITGA2 TGFB2 SFTPA1 ADRA1D ELN IRAK2 ARG2 HLA-A GAPDH FOXJ1 PTGER3 TBXAS1 CP PF4
MSTN IL1R1 IRF3 ADORA3 PTGES PLG ADORA1 BTK MUC1 GZMA IL9R TLR8 HHAT ORAI1 CPN1 CAV1 ADORA2B TTR KAT8 TNNT2 PCNA KEAP1 HTRA3 ADRB1 SLC26A4
CHRNA4 HLA-DQB3 PARP1 MAP1LC3B CLC ANGPT1 DBH A1BG LAT CADM1 GNLY CALM3 CDIP1 CALM2 TRPM8 NR1I2 JAK1 OR10T2 CALM1 ZNF71 TPSD1 RENBP PTGER2 KCNMA1 REN
CRH IL31 PIGR LCN1 ATAD3A CREM PRF1 CHRM1 BCHE PIK3CD KSR1 DNASE1 FASLG F3 TNFRSF14 STYK1 OXER1 PRSS30P ITGAE STIM1 CD38 EBI3 LGALS14 DNAI2 KIDINS220
NDUFS7 NCF4 MGST1 IL19 ANXA1 INTS12 RAD50 MUC7 EED YME1L1 COX5A PLA2G2A HSPD1 FGF10 HLA-DQA1 COL26A1 DEFB4A MMP3 ALK BAX DNTT SPP1 HBA1 RAC3 CTRL
INTS11 NLRP3 SLC25A18 OR10K2 TACR3 ABCC1 RAC1 KITLG C1orf167 HAND1 FLNA LGALS3 IARS1 LRRC32 NGFR CD48 HIF1A PLAU PPL IGLV2-14 PIM3 ADAM17 S100A9 OR2AG1 FPR1
PIK3CB IFNGR1 HBE1 MGST3 TMEM45A DPT PNMT APPL1 CD9 CHRNB4 TLR5 MGST2 LGALS9 GFRA4 FTL NTF4 ANK1 KCNN4 ADM GGT1 EHF KAT5 ANG IRF4 MRPL49
OSTC AVP HLA-DRB4 POSTN FOXA3 PKDCC PRSS21 SPHK1 AGR2 PIK3C2A PTGER1 PPARA MBL2 IPO13 CXCL12 RASGRP4 NT5DC1 CYP2E1 JAK3 ALOX12 YY1 INPP5D LTB DDC PLPP6
CTSC SERPINC1 SMTNL1 LPO SLC25A20 SART1 SH3BP5 CYP2R1 TOLLIP CDC42EP5 CYP2D6 OCLN PLA2G2D NFKBIB NPR1 A2M ITGB6 EIF2AK3 ACP3 TRPC1 FTH1 SPATA9 CCL27 NCAM1 SLIT1
ARHGEF38 ORMDL2 S1PR2 PPARGC1B GSTM3 OXR1 TSC22D3 BATF CD209 LTBP4 NPPB PTGIR MUCL3 CDHR3 UBQLN4 CACNG6 FAM181A ANKEF1 CASP8 SMAP2 HDAC1 VIPR1 PC CYP2D7 BDKRB2
PLCH2 HLA-B REXO1L1P CYP2A6 TAGLN LCK FGD1 MARCO TJP1 CCL15 FLT1 CCND1 PDGFB FYN CORT TNFSF13B IRF7 TNS1 ODAD4 BPIFB1 RAP1GAP2 GLRA4 CCDC69 SKIDA1 SLC22A15
ZSCAN31 PNOC GUCY2C CDC42EP2 MMP25 ADGRA1 HLA-DRB5 TP53 COPG1 BANF1 THBD ENO1 LBR FGF1 PPP1R12B PER3 ELP2 FFAR2 PSMD3 MTOR GGTLC2 DEFB1 INPP4A PDE4DIP SERPINA2
CCL19 CSF2RA CTSL ZFP30 RAC2 NAAA DHRS2 SMPD3 LUM LEPR CCL21 VWF AADACL3 HYAL2 ANKRD42 ACSL3 ZHX2 MUC4 RLN3 DCBLD2 NMUR1 MMP10 CTSB SERPINB2 MAD2L2
NOTCH1 GGT5 TFRC CSN3 TPSG1 RGS5 PFKM PLA2G7 NPY ORMDL1 XYLT1 FXYD5 HAS2 PSMA2 HLA-DQA2 OR52J3 NFATC2 SEBOX CLCA4 GOT2 NMUR2 H3-3B H3-3A ADORA2A HLA-DMA
UBE3C EDNRB BTLA IFNGR2 ALDH2 LATS2 THEM4 NCBP1 NTS TUBA1B RAG2 EPRS1 IL12B MMP23B ITGB8 MAPK9 IFNL2 ADAMTS12 SCARB2 HMGCR RAB4B ACTA1 IGLV2-8 TNFRSF25 GCG
AIRE IGHG1 PIM2 PTPA DUSP1 ITLN1 OAZ1 MAGEC3 IL22 MYRF SIGIRR DUOX1 C5 ARHGEF16 H3-7 CFDP1 LOXL1 SERPINA3 ICAM3 ADIPOR1 FGFBP2 LCN2 TNFSF10 H4C3 H4C2
H4C1 H4C6 H4C5 H4C4 H4C12 H4C11 H4C9 H4C8 H4C15 P2RY6 LRBA H4C14 FCGR2B H4C13 H4C16 TFF3 CDH26 SMOX HADH SNRPD1 EGLN2 TLE4 POLK CLCA2 PM20D1
FUT2 CST4 PLAT LIPE PTH GSTM2 CTNNA3 KCNE4 GPR65 ADSL RNASEH2A DUOX2 HMOX2 ZBTB32 APOA1 DEFA1B DEFA1 TRIM37 IFNL1 RFNG CELA2B GCLM LELP1 POM121L2 NNMT
CR1 C3 MGP NIBAN1 FGF7 PELI1 GOT1 B3GAT1 EPCAM ZFPM1 CNKSR3 CXCL6 P2RY12 ZNHIT6 PON1 TES CD36 MYH11 CYFIP2 MICA P2RY2 CRISPLD2 PDGFRA ACHE NR1D2
CRYZ PLCB1 ESAM IL1R2 PYHIN1 ATF6 IL27RA SLCO2B1 IKZF3 CXCR4 ANKRD54 TREM1 ADSS2 COL1A2 ENPP2 HLA-DQB1 CYP2C9 BPIFA1 ANO1 TP63 CYBA USP38 STAC3 FKBP4 HRAS
ERO1B SIRT2 SRI RELB S100A12 NHS F9 RXFP4 ESPN SHE AKR1B1 CD27 CRTAM SPG7 RGS2 COMMD10 RPS19BP1 NAT2 MCAM NDUFB9 MAP2K1 GGT2P EDA RAG1 PSMG2
CMKLR1 ADCY9 FCER1G IGLL5 CPTP CD207 S1PR1 PXYLP1 WDR46 CREBBP SCP2 TOB1 SPRY1 IGFBP3 JAML SCARB1 CACNA1G RPS6KB1 SIK1 SRF SP3 SERPINB6 HRH3 P2RX7 GCAT
HES5 BBS2 LILRB4 COPA PTER MAPK1 SPHK2 ACAP3 TPST1 DTD1 KLKB1 USO1 CYP2C19 PRG3 SP6 CFL1 TIMP3 DNTTIP2 ARL6IP5 TEK FICD CLEC11A XCL1 PRKCA KLK8
CYP24A1 KLRB1 PAOX TGFBR2 ATF6B RXFP3 ANGPT2 DEXI SULT2A1 SHF EXOSC1 MED8 MMP13 WASF3 ICOS CFP ATPAF1 PSORS1C1 HYKK PLAUR MYOD1 OSM TTC6 SEMA4A GUCA2B
MAF DPP4 CTNNAL1 PI15 CLCN6 CA4 PPIA MB TRIM26 MS4A3 ADIPOR2 HYAL1 TGFBR3 FABP9 SCNN1B FANK1 SFTPA2 FOXO3 SNAI1 FOXP2 USF2 TRPC3 BDKRB1 WDFY2 MED18
OXGR1 RLN1 IL7 MFAP4 NUDT3 DYNLRB1 ARHGEF12 PDZD4 RPIA ADH1B AOAH SAA4 CTH GPR135 GAN LST1 DPP8 IL10RA SMARCA2 CXCL13 TICRR TMEM51 CXCR5 CCL4L2 HNRNPA0
ABO IGHG2 PIDD1 NCR3 UBE2D1 GSTO1 CLTA CXCL3 CCR4 SLC75A1 REL SIRT4 CCL25 NCEH1 CCL4L1 PRMT2 CYP1B1 ZNF33A MED6 ARMC2 CALCR S1PR5 NOX3 FST RHO
EPHX2 HSP90AA1 NTSR1 SRMS LRPAP1 DUOXA1 MON1A SMAD4 DSG3 LRFN1 IFNB1 TMEM11 RAPGEF3 TGFBR1 VAMP7 TRAF6 IFNA5 MARS1 DCLK3 PRDX1 OR10R2 COMT TM6SF1 SSH1 ST3GAL4
HADHA TIRAP ITGB7 SFSWAP FLAD1 CLPS SUMF2 NVL NFKB1 ABCE1 PTPRD TFAM FUT8 TGFB3 CDKN1C SPI1 C1QBP IL6R MID1 MED22 ASCL3 CA3 KMT2A SPATS2L FBLN5
MYOG GLB1 NOCT FCGR1BP SRR TGM2 CDKN2A SFTA3 POFUT1 STAG2 CDAN1 CLEC6A PTPN11 MAP2K3 C4A SYNPO2 LRFN2 MIR187 GNAS TOMM5 CD163 BLOC1S6 CD33 SLC6A4 CYP2F1
SLC6A20 ATP6V1D ICAM2 MIR21 GPX2 DOCK11 TNNI3 NKX1-1 ATP2A2 DNAAF2 SERPINF2 CLCN3 ADRA1B ELP1 CSTA CCN4 IL12RB1 CD200 ELP5 ZNF101 GPR17 FILIP1 MAN1C1 SNRPF FBN1
SESN2 ADAM2 AMOTL1 UNC119 RGN MGAT5B MYO1D FGF23 EFEMP2 CAPS OR13H1 BICD1 MAFB HS6ST2 MYO5C PTBP3 CSHL1 LAX1 CCL14 FHOD1 RND1 PROX1 SPRED1 AZU1 PLAGL2
RING1 EOMES EVPL LPAR2 DSP BCO1 ABCC8 CBLIF DEFB104B DSG1 HSPG2 PSG6 OPTN SELENOS HS6ST1 TXK TNFSF8 LPIN3 TOMM40 TAC4 VIPR2 STAB2 ACE2 CDSN TRPV5
EVL PSMC4 AICDA DHX15 LILRB1 AMY2A SLC25A29 VIM PPP3R1 AGAP2 IMPACT SYNE2 BRI3 TRIM39 MFNG RALGAPA1 ZNF79 IGHV3-9 SLC2A10 SERPINA5 SNF8 NDST1 DDX39B GZMK EARS2
YTHDC1 VCX CAV2 PTPRE WDHD1 CPB2 VCX2 ASPSCR1 ARCN1 CYP2S1 VPS11 SMARCAL1 COPZ1 XRCC5 KPNA4 GIMAP4 WWTR1 SUPT16H VCX3B VSIR SERPINB11 S100A4 CHRNA10 P3H2 VCX3A
MAN2B1 CDT1 MYL6B HSP90AB1 STYX SERPINA13P CHRFAM7A LCMT2 VASH1 DEFA3 SLC5A5 DYNLL1 ARMC10 CH25H ETFA MLKL ABR ELSPBP1 MSRA ALYREF CELA1 LRMDA ADAMTS19 SCARF1 HDAC5
BLVRA FMN1 ARAP2 PRAMEF10 IFI6 CTSE MAS1 KPNA3 MT1A FCAR HK1 SLC34A1 CHIC2 PDZK1IP1 RAPGEF4 MYO1G GGA1 NUP62 DNAJC16 RARRES1 MAF1 PAX7 ADAM19 RHOA STT3A
PLA2G4C MNAT1 MPLKIP SRSF10 SLC7A1 L3MBTL3 BLOC1S4 HMCES UCP3 TARS1 RIPK2 GALM EFS RFX1 CHML BATF3 TRIM46 EMD KRT18 PAQR3 DACT3 HDAC4 LMTK2 CYP20A1 MCM8
HIVEP2 GGA3 CLPB TRPM2 USP19 CYGB ATP6V0A2 DNAH11 DUOXA2 PHF13 FOXF1 CRABP1 GET4 MOCS2 PGAP3 BBS9 MYH6 IDH3B CLPP CST2 SOX18 C11orf40 MARK1 NEDD4 WNT5B
NFIL3 PI4KB SHKBP1 CPB1 NLRC5 TSPYL4 ITIH4 PTP4A1 ST3GAL3 CAP1 PRDM2 LFNG TTC3 B3GNT1 MYF6 SEMA6C OAT CYP26B1 RNF19B OR10K1 CRABP2 CEACAM1 SDHAF3 CAND2 GJB6
BPI TFPI STPG1 BRD2 MYF5 POU2F1 ZKSCAN3 SRXN1 BHLHE22 SOX5 NFKBIL1 ICAM4 ENOSF1 GULP1 SPATA21 ESD KLK15 BAG6 CHRDL1 CD59 PTPRC SAMD11 SNX9 ERRFI1 CD248
HSPE1 HSPA1L ADGRG3 PEX10 CLEC4M PLEK2 PDGFRB RER1 ANAPC5 MAEA F8 IL12A TRPC7 CDC6 PSMB6 PDE7B IKBKE ABHD2 HPX LY86 PLAC1 HSPB7 CER1 SLC11A1 ECI1
TRPC5 HARS1 TNFSF13 NPAS3 PLEKHN1 NPNT SCNN1D SLC22A3 TRPC6 SARS1 SIRT6 SLC16A1 LEMD1 DNM1L DOCK1 CPM VPS25 BECN1 PTGIS TBC1D23 SLC25A3 FCGRT KRT14 GATA2 IRAK4
PFDN4 PRKD1 ACAA1 ADCYAP1R1 PARP14 RORC SCIN RCBTB1 CASS4 TFF1 ATRN HSD11B2 AURKAIP1 SEC14L3 PLXND1 BIN3 KCNS3 CEBPB LCP2 NDFIP2 RBP7 SMPD1 FOXP4 CLEC7A PGM1
IFITM3 ATF4 FBXL20 UBA52 TENT4A SAA1 LXN FRRS1L GNAQ FABP5 POMP CD226 SLC30A4 EI24 BMP8B MAP4 KDR IL22RA1 DLL4 FOXO1 COL22A1 EVC2 RGS7BP TYK2 FGF9
SPMIP6 TMPRSS11D ELF5 OLFM1 KCNIP4 FOXP1 SLC7A7 CEACAM8 MAPK8IP3 PLPP3 SLC7A6 LACTB SLC6A6 CCDC27 SERPINA4 SMAD6 CPEB1 ZFYVE9 TAS2R14 COX15 DNAJC5 CPE MDS2 DPF2 DNMT3B
DEGS1 KCNK15 TRPV2 CYLD PDGFA ODF1 GPRC5A FBXO17 ETS1 MED14 FER TNFSF9 ITGAD PDE1C HOXD8 CFAP74 NDUFS2 PTGFR
